# galactosylceramidase activity

Organism: Caenorhabditis elegans
Source: Gene Ontology annotations
Aspect: molecular function
Evidence codes: IBA biological aspect of ancestor; IEA electronic annotation

Catalysis of the reaction: D-galactosyl-N-acylsphingosine + H2O = D-galactose + N-acylsphingosine.

Genes annotated directly (1):
- C29E4.10 (Putative galactocerebrosidase): enables, IEA; IBA

Identifier: GO:0004336
Parent terms: is a glycosylceramidase activity
